Set: RNA polymerase II activity (GO:0001055)
Species: Drosophila melanogaster
Database: FlyEnrichr library GO Molecular Function 2018
Set type: genes annotated to a Gene Ontology molecular function

Genes (9):
Polr2A, Polr2B, Polr2C, Polr2E, Polr2F, Polr2H, Polr2J, Polr2K, Polr2L
